Relations of Homo sapiens SMG8 in curated interaction databases, through Pathway Commons

SMG8 interacts with ACTL6B (BioGRID) [PMID 33961781]; AGBL4 (BioGRID) [PMID 33961781]; ANAPC4 (BioGRID) [PMID 29549242]; ANLN (BioGRID) [PMID 31586073]; ATG7 (BioGRID) [PMID 33961781]; AZIN2 (IntAct/BioGRID) [PMID 28514442, 33961781]; B4GALT2 (BioGRID) [PMID 33961781]; BAG2 (BioGRID) [PMID 33961781]; BBS7 (IntAct/BioGRID) [PMID 28514442, 33961781]; C1orf54 (BioGRID) [PMID 33961781]; CAPN2 (BioGRID) [PMID 33961781]; CDC16 (IntAct/BioGRID) [PMID 28514442, 33961781]; CETN3 (BioGRID) [PMID 35271311]; CIB3 (BioGRID) [PMID 33961781]; COMMD5 (BioGRID) [PMID 33961781]; CRYBB3 (BioGRID) [PMID 33961781]; CRYL1 (IntAct/BioGRID) [PMID 28514442, 33961781]; CTAG1A (BioGRID) [PMID 33961781]; CTAG1B (BioGRID) [PMID 33961781]; CTIF (BioGRID) [PMID 29395067]; D2HGDH (BioGRID) [PMID 33961781]; DLK1 (BioGRID) [PMID 26186194, 33961781]; DNAI2 (BioGRID) [PMID 33961781]; DNAJC7 (IntAct/BioGRID) [PMID 28514442, 33961781]; DOCK5 (IntAct/BioGRID) [PMID 28514442, 33961781].
SMG8 interacts with DRC3 (BioGRID) [PMID 33961781]; DUSP16 (BioGRID) [PMID 33961781]; EEF1AKMT3 (BioGRID) [PMID 33961781]; EEF2 (IntAct) [PMID 20371770]; EIF4A3 (IntAct) [PMID 20371770]; EIPR1 (BioGRID) [PMID 26186194]; EPHA1 (IntAct/BioGRID) [PMID 28514442, 33961781]; F9 (IntAct/BioGRID) [PMID 28514442, 33961781]; FAM120C (BioGRID) [PMID 29395067]; FAM167A (BioGRID) [PMID 33961781]; FHIP2B (BioGRID) [PMID 26186194]; FKBP5 (BioGRID) [PMID 35271311]; FMR1 (BioGRID) [PMID 29395067]; GALNT10 (BioGRID) [PMID 33961781]; GATD1 (IntAct/BioGRID) [PMID 28514442, 33961781]; GUSBP5 (BioGRID) [PMID 33961781]; HCST (BioGRID) [PMID 33961781]; HSP90AA4P (IntAct) [PMID 28514442]; IARS2 (IntAct/BioGRID) [PMID 28514442, 33961781]; IL17RA (IntAct/BioGRID) [PMID 28514442]; INF2 (BioGRID) [PMID 33961781]; KLHL14 (BioGRID) [PMID 33961781]; LRRC49 (IntAct/BioGRID) [PMID 28514442, 33961781]; LRRC74A (BioGRID) [PMID 33961781]; LSM14A (BioGRID) [PMID 29395067].
SMG8 interacts with LYPD4 (IntAct/BioGRID) [PMID 28514442, 33961781]; MAGEA9 (BioGRID) [PMID 33961781]; MAGEA9B (BioGRID) [PMID 33961781]; MAGOH (IntAct) [PMID 20371770]; MELTF (BioGRID) [PMID 33961781]; MEX3B (BioGRID) [PMID 29395067]; MKRN2 (BioGRID) [PMID 29395067]; MYC (BioGRID) [PMID 29467282]; NAAA (BioGRID) [PMID 26186194]; NCAPH2 (IntAct/BioGRID) [PMID 28514442, 33961781]; NICN1 (IntAct/BioGRID) [PMID 28514442, 33961781]; NPAS1 (BioGRID) [PMID 33961781]; NPRL2 (BioGRID) [PMID 33961781]; NPTN (BioGRID) [PMID 33961781]; NT5C (BioGRID) [PMID 33961781]; NTRK1 (BioGRID) [PMID 25921289]; P4HA2 (IntAct/BioGRID) [PMID 28514442]; PCDHB3 (BioGRID) [PMID 33961781]; PHB1 (BioGRID) [PMID 27025967]; PHKA1 (BioGRID) [PMID 28514442, 33961781]; PLEKHA4 (BioGRID) [PMID 31091453]; PLEKHG7 (BioGRID) [PMID 33961781]; POLR2E (IntAct) [PMID 20371770]; PPARD (BioGRID) [PMID 33961781]; PPP4R1L (BioGRID) [PMID 33961781].
SMG8 interacts with PRPS2 (BioGRID) [PMID 33961781]; PTGES3 (BioGRID) [PMID 33961781]; PUDP (BioGRID) [PMID 33961781]; RBM8A (IntAct/BioGRID) [PMID 19417104, 20371770]; RFXANK (BioGRID) [PMID 33961781]; RNF214 (BioGRID) [PMID 29395067]; RUVBL1 (IntAct/BioGRID) [PMID 20371770]; RUVBL2 (IntAct) [PMID 20371770]; SCGB2A2 (BioGRID) [PMID 33961781]; SDF4 (BioGRID) [PMID 26186194, 33961781]; SF3B3 (BioGRID) [PMID 33961781]; SIRT6 (BioGRID) [PMID 34244565]; SLC31A1 (BioGRID) [PMID 33961781]; SMAD4 (BioGRID) [PMID 31932471]; SMG1 (IntAct/BioGRID) [PMID 19417104, 20371770, 20817927]; SMG9 (IntAct/BioGRID) [PMID 19417104, 20371770, 20817927, 26496610]; SPC24 (BioGRID) [PMID 33961781]; SPHK1 (BioGRID) [PMID 33961781]; SQSTM1 (BioGRID) [PMID 30581152]; SULT1C4 (BioGRID) [PMID 33961781]; THBS3 (IntAct/BioGRID) [PMID 26186194, 28514442, 33961781]; TKT (IntAct/BioGRID) [PMID 28514442, 33961781]; TPGS1 (IntAct/BioGRID) [PMID 28514442, 33961781]; TRIM67 (BioGRID) [PMID 36215168]; TSC22D4 (BioGRID) [PMID 26186194].
SMG8 interacts with TTI1 (IntAct) [PMID 20371770]; TUBB (BioGRID) [PMID 33961781]; UBXN6 (BioGRID) [PMID 33961781]; UNK (BioGRID) [PMID 29395067]; UPF1 (IntAct/BioGRID) [PMID 19417104, 20371770]; UPF2 (IntAct) [PMID 20371770]; YTHDF2 (BioGRID) [PMID 29395067]; YTHDF3 (BioGRID) [PMID 29395067]; ZC3H7A (BioGRID) [PMID 29395067, 30995489]; ZRANB1 (BioGRID) [PMID 35944360].
SMG8 is in a complex with SMG1 (IntAct) [PMID 14681455, 31729466, 31792449, 34698635]; SMG9 (IntAct) [PMID 14681455, 31729466, 31792449, 34698635].